# SCC90

Organism: Homo sapiens
Source: Harmonizome dataset COSMIC Cell Line Gene CNV Profiles
Set type: cell line
Association: gene-cell line associations by copy number variation of gene across cell lines
Measurement: copy number variation by microarray

cell line derived from -666 (Catalogue of Somatic Mutations In Cancer)

High copy number (5):
- FOXE1 (forkhead box E1)
- HEMGN (hemogen)
- TRMO (tRNA methyltransferase O)
- C6orf89 (chromosome 6 open reading frame 89)
- PIM1 (Pim-1 proto-oncogene, serine/threonine kinase)

Low copy number (3):
- WNK3 (WNK lysine deficient protein kinase 3)
- PHF8 (PHD finger protein 8)
- FAM120C (family with sequence similarity 120 member C)
